# Joubert syndrome 7

Organism: Danio rerio
Source: Alliance of Genome Resources disease annotations
Evidence codes: IEA electronic annotation

A Joubert syndrome that has material basis in mutation in the RPGRIP1L gene on chromosome 16q12.2.

Associated genes (1):
- rpgrip1l (RPGRIP1 like): implicated via orthology, IEA based on RPGRIP1L (Hsa), Rpgrip1l (Mmu)

Identifier: DOID:0111002
Synonyms: JBTS7
Parent terms: is a Joubert syndrome; is a intellectual disability; is a ocular motility disease; is a cystic kidney disease; is a Ataxia
